adrenergic receptor activity
Macaca mulatta, Gene Ontology annotations

Combining with epinephrine or norepinephrine and transmitting the signal across the membrane by activating the alpha-subunit of an associated heterotrimeric G-protein complex.

Identifier: GO:0004935
Synonyms: adrenoceptor activity
Parent terms: is a G protein-coupled amine receptor activity
Child terms with annotated genes: alpha-adrenergic receptor activity (6); beta-adrenergic receptor activity (4)
Aspect: molecular function
Evidence codes: IEA electronic annotation

Genes annotated directly: enables, IEA (10):
ADRB2, ADRA2C, ADRA2B, ADRB1, ADRA1A, ADRB3, ADRA1B, ADRA2A, DRD4, ADRA1D

Further genes annotated to more specific terms (1):
- GPR88 (G protein-coupled receptor 88)
